Organism: Macaca mulatta
Source: Gene Ontology annotations
Aspect: cellular component
Evidence codes: IBA biological aspect of ancestor; IEA electronic annotation

Genes annotated directly (2):
- PAN3 (poly(A) specific ribonuclease subunit PAN3): part of, IEA; IBA
- PAN2 (poly(A) specific ribonuclease subunit PAN2): part of, IBA; IEA

GO term: PAN complex
A complex that possesses poly(A)-specific ribonuclease activity; catalyzes the message-specific shortening of mRNA poly(A) tails. Contains at least two subunits, known as Pan2p and Pan3p in Saccharomyces.
Identifier: GO:0031251
Synonyms: poly(A) nuclease complex
Parent terms: is a exoribonuclease complex; part of cytoplasm
